Organism: Homo sapiens
Source: miEAA, miRPathDB GO Biological process mature

microRNAs (4):
hsa-miR-34c-5p hsa-miR-1-3p hsa-miR-9-5p hsa-miR-326

microRNA set: cell migration involved in heart development
